Organism: Mus musculus
Source: miEAA, GO Annotations indirect mature

microRNAs (24):
- mmu-let-7b-5p
- mmu-miR-1199-5p
- mmu-miR-181a-5p
- mmu-miR-19b-3p
- mmu-miR-1a-3p
- mmu-miR-206-3p
- mmu-miR-21a-5p
- mmu-miR-222-3p
- mmu-miR-223-3p
- mmu-miR-3069-3p
- mmu-miR-3095-3p
- mmu-miR-324-3p
- mmu-miR-329-3p
- mmu-miR-340-5p
- mmu-miR-362-3p
- mmu-miR-370-3p
- mmu-miR-378a-3p
- mmu-miR-425-5p
- mmu-miR-466f-3p
- mmu-miR-466q
- mmu-miR-467f
- mmu-miR-669c-3p
- mmu-miR-7b-5p
- mmu-miR-9-5p

microRNA set: epicardial cell to mesenchymal cell transition (GO:0003347)
